Phenotype: kidney interstitial cell
Species: Danio rerio
Database: ZFIN single-gene phenotypes, by affected structure or process
Identifier: ZFA:0009390
Parent terms: is a kidney cell; is a connective tissue cell
Aspect: zebrafish anatomy

Genes whose perturbation gives this phenotype (1):
- alms1 (ALMS1 centrosome and basal body associated protein): (morphology) alms1<umd2/umd2> ZDB-PUB-190621-9
